Organism: Mus musculus
Source: miEAA, miRPathDB GO Cellular component mature

microRNAs (2):
mmu-miR-544-3p, mmu-miR-1904

microRNA set: catenin complex
